Organism: Rattus norvegicus
Source: Gene Ontology annotations
Aspect: molecular function
Evidence codes: IBA biological aspect of ancestor; ISO sequence orthology

Genes annotated directly (4):
- Pdyn (prodynorphin): enables, IBA
- Cdc42ep2 (CDC42 effector protein 2): enables, ISO
- Pnoc (prepronociceptin): enables, IBA
- Penk (proenkephalin): enables, IBA

GO term: opioid peptide activity
Naturally occurring peptide that is an opioid (any non-alkaloid having an opiate-like effect that can be reversed by naloxone or other recognized morphine antagonist). These include Leu- and Met-enkephalin, dynorphin and neoendorphin, alpha, beta, gamma and delta endorphins formed from beta-lipotropin, various pronase-resistant peptides such as beta casamorphin, and other peptides whose opiate-like action seems to be indirect.
Identifier: GO:0001515
Parent terms: is a receptor ligand activity
